Organism: Schizosaccharomyces pombe
Source: Gene Ontology annotations
Aspect: cellular component
Evidence codes: IBA biological aspect of ancestor; IEA electronic annotation

Genes annotated directly: part of, IEA (18):
- rps20 (40S ribosomal protein uS10)
- rps2302 (40S ribosomal protein uS12)
- rps902 (40S ribosomal protein uS4)
- rps002 (40S ribosomal protein S0B)
- rps901 (40S ribosomal protein S9)
- rps001 (40S ribosomal protein uS2)
- mrp4 (mitochondrial 37S ribosomal protein uS2m)
- rps1502 (40S ribosomal protein uS19)
- mrps12 (mitochondrial 37S ribosomal protein uS12m)
- rps5 (40S ribosomal protein uS7)
- rps1201 (40S ribosomal protein eS12)
- rps2 (40S ribosomal protein uS5)
- mrps9 (mitochondrial 37S ribosomal protein uS9m Mrps9)
- rps1501 (40S ribosomal protein uS19)
- rps502 (40S ribosomal protein uS7)
- rps3
- rps1202 (40S ribosomal protein eS12)
- rps23 (40S ribosomal protein uS12)

Genes annotated directly: part of, IBA (4):
- sws2 (mitochondrial 37S ribosomal protein uS13m)
- rsm10 (mitochondrial 37S ribosomal protein uS10m)
- rps1802 (40S ribosomal protein uS13)
- rps1801 (40S ribosomal protein uS13)

Further genes annotated to more specific terms (70):
rps2201 rps1101 rps2601 mrp51 mrps28 rsm24 rps7 rps102 mrps17 rps1902 mrps18 rsm18 rps1401 rsm7 cox24 mrp10 rps2802 rpl1101 ubi5 fyv4 rps401 rps601 rps1702 rps1601 rps1701
mrp17 bot1 rps27 mrp21 rps1002 mrps26 rps2602 rps2401 rps3001 rps101 mug178 rpl1102 rps2202 rsm25 var1 rps1001 rps2501 rps802 rps402 mrps8 mrp2 rsm27 rps21 rps1602 rps2502
rps2402 rsm23 rps602 SPOM_SPBC3H7.04 mrp5 mrps16 rps1901 rps29 nam9 rps801 rps13 rps403 SPOM_SPBC16A3.14 rps1102 rsm19 rps1402 ubi3 rps3002 snr1 rps2801

GO term: small ribosomal subunit
The smaller of the two subunits of a ribosome.
Identifier: GO:0015935
Synonyms: ribosomal small subunit
Parent terms: is a ribosomal subunit
Child terms with annotated genes: organellar small ribosomal subunit (33); cytosolic small ribosomal subunit (59)
